# V(D)J recombination

Organism: Sus scrofa
Source: Gene Ontology annotations
Aspect: biological process
Evidence codes: IBA biological aspect of ancestor; IEA electronic annotation; ISS sequence or structural similarity

The process in which immune receptor V, D, and J, or V and J gene segments, depending on the specific receptor, are recombined within a single locus utilizing the conserved heptamer and nonomer recombination signal sequences (RSS).

Genes annotated directly (4):
- DCAF1 (DDB1 and CUL4 associated factor 1): involved in, IEA
- LIG4 (DNA ligase 4): involved in, IEA
- RAG1 (recombination activating 1): involved in, IEA; IBA; ISS
- RAG2 (recombination activating 2): involved in, IBA; IEA

Further genes annotated to more specific terms (5):
TCF3, PRKDC, NHEJ1, SMC4, SMC2

Identifier: GO:0033151
Synonyms: V(D)J joining; V-D-J joining; V-D-J recombination; V-J joining; V-J recombination
Parent terms: is a somatic diversification of immune receptors via germline recombination within a single locus
Child terms with annotated genes: immunoglobulin V(D)J recombination (6)
